# GGAAUCG

Organism: Gallus gallus
Source: miEAA, miRBase Seed family mature

microRNAs (1):
- gga-miR-6668-3p
